Organism: Homo sapiens
Source: Enrichr library DSigDB
Set type: genes related to a drug: targets, kinase assay hits, perturbation signatures and literature links
Resource: http://tanlab.ucdenver.edu/DSigDB/DSigDBv1.0/

Genes (12):
- TP53 (tumor protein p53)
- CYP2C19 (cytochrome P450 family 2 subfamily C member 19)
- CYP2D6 (cytochrome P450 family 2 subfamily D member 6 (gene/pseudogene))
- TDP1 (tyrosyl-DNA phosphodiesterase 1)
- CYP1A2 (cytochrome P450 family 1 subfamily A member 2)
- ATXN2 (ataxin 2)
- CYP3A4 (cytochrome P450 family 3 subfamily A member 4)
- THPO (thrombopoietin)
- CYP2C9 (cytochrome P450 family 2 subfamily C member 9)
- HRH1 (histamine receptor H1)
- MTOR (mechanistic target of rapamycin kinase)
- DRD1 (dopamine receptor D1)

Gene list: Clemastinum CTD 00005679
